Alstrom syndrome
Homo sapiens, Enrichr library Rare Diseases GeneRIF Gene Lists

Set type: genes associated with a disease
Resource: https://www.ncbi.nlm.nih.gov/gene/about-generif

Genes (19):
- SRC (SRC proto-oncogene, non-receptor tyrosine kinase)
- CEP295 (centrosomal protein 295)
- BBS10 (Bardet-Biedl syndrome 10)
- DYSF (dysferlin)
- FADD (Fas associated via death domain)
- ESPL1 (extra spindle pole bodies like 1, separase)
- CASP8 (caspase 8)
- MKKS (MKKS centrosomal shuttling protein)
- RFX1 (regulatory factor X1)
- BBS12 (Bardet-Biedl syndrome 12)
- C10orf90 (chromosome 10 open reading frame 90)
- SP1 (Sp1 transcription factor)
- BBS4 (Bardet-Biedl syndrome 4)
- MADD (MAP kinase activating death domain)
- RFX2 (regulatory factor X2)
- ALMS1 (ALMS1 centrosome and basal body associated protein)
- BBS1 (Bardet-Biedl syndrome 1)
- RPGRIP1L (RPGRIP1 like)
- GUCY2D (guanylate cyclase 2D, retinal)
